Organism: Gallus gallus
Source: Gene Ontology annotations
Aspect: molecular function
Evidence codes: IEA electronic annotation; ISS sequence or structural similarity

Genes annotated directly: enables, IEA (9):
EPHA1 EPHA10 EPHA2 EPHA6 EPHA7 EPHA8 EPHB1 EPHB2 EPHB6

Genes annotated directly: enables, IEA; ISS (4):
EPHA3, EPHA4, EPHA5, EPHB3

Further genes annotated to more specific terms (1):
NTRK2

GO term: ephrin receptor activity
Combining with an ephrin receptor ligand to initiate a change in cell activity.
Identifier: GO:0005003
Synonyms: Eph receptor activity
Parent terms: is a transmembrane receptor protein tyrosine kinase activity
Child terms with annotated genes: GPI-linked ephrin receptor activity (6); transmembrane-ephrin receptor activity (13)
